# GABPA (GA binding protein transcription factor subunit alpha)

Organism: Homo sapiens
Source: ChEA3 tissue library, osteoblast
Content: genes co-expressed with the factor in samples of this tissue

Co-expressed genes (300):
ARHGAP5, TRAM1, PPM1A, CGGBP1, ARHGAP21, FAM8A1, KIAA0232, MMAA, HEATR5A, PRKAR1A, ZNF181, GALNT1, PIGK, NEK1, USP25, C6orf89, TOR1AIP1, RNF13, FAT4, PTPRG, SESTD1, RAB30, UBTD2, PGAP1, TMED10,
CDC42BPA, SLC30A4, PLEKHM3, ZFYVE16, ZNF621, VPS36, CMTR2, CASD1, TBCEL, RBMS1, NHLRC2, NAPEPLD, SLC23A2, ANK2, WASL, TRAPPC11, HGSNAT, LMBRD1, ELK4, GSK3B, SIKE1, XPOT, BRD10, PIK3CA, SESN3,
TMEM168, FAM171B, TEAD1, ZNF25, ZNF615, LATS1, ZMYND11, MKLN1, KIFAP3, CAMSAP2, FCHO2, DPP8, DCAF17, MDFIC, SEL1L, MIA3, CCPG1, TANK, WDR35, DPY19L4, FOXC1, BMI1, ULK2, CEP290, RALGAPB,
ODR4, KLHL9, CYP2U1, TBC1D5, AHNAK, TMEM106B, ANKRD50, SPPL2A, NAALADL2, HCFC2, DPY19L3, TMEM50B, PHKB, AKAP11, SMIM14, ZC3H12B, DNAJB14, RNF170, ROCK2, RCOR3, RCBTB2, RIMOC1, SLC30A1, KRIT1, GHR,
RNF139, ZNF664, ZNF354C, BMPR1A, FBXL3, SGMS1, SOS1, OXR1, ARHGEF12, SH3YL1, TASOR, NCKAP1, SPOPL, ATP11B, FPGT, RNF103, CARF, PABIR1, PEAK1, LPGAT1, DOK6, DCUN1D1, BMPR2, ZNF624, HDAC4,
SENP6, BICRAL, FBXL17, KIDINS220, ESYT2, FKTN, ZMAT3, FBN1, SCAF11, NF1, GOLM2, UBN2, MAN1A2, ZNF84, RAPGEF2, SLC66A3, ZYG11B, ZBTB37, FAM13B, FER, FGF7, RALGAPA1, MAP9, DNAJC27, INPP4A,
SERAC1, FGF14, TTBK2, FAM135A, FYRD1, NCOA2, TCEA1, NEO1, C4orf33, PPP4R3B, CAPN7, PLSCR4, RAB11FIP2, EFR3A, TRAPPC8, ZKSCAN1, ZFYVE9, SOS2, RP11-266K4.1, ZNF322, ZKSCAN8, CLIP1, HYCC2, NAB1, ZBTB14,
EPS15, ARL13B, PRRX1, ALCAM, ZFP28, SETBP1, DCAF10, KCTD3, LEPR, KBTBD7, XRN1, JMY, AHCYL2, LCA5, ARB2A, OLFML1, MAP3K2, CLCC1, TNKS2, KIAA1143, EYA4, ZNF518A, SNRK, SPAST, CLCN3,
AHR, SP1, MEGF9, PTAR1, ZBTB1, NSD3, CROT, ZNF441, TMX3, ZNF521, IMPACT, ZNF33A, CYBRD1, ZNF510, FAM13C, RP11-30L15.4, MPDZ, PIKFYVE, EEA1, STAG1, ZBTB10, LEPROT, DNAJC10, MON2, ZNF81,
SLC35A5, KLHDC1, PLPP3, ZNF570, SLC5A9, TARBP1, MTX3, SLC38A2, TM9SF2, HECTD2, ZNF529, LRRC37A16P, NIPBL, BRAF, IFT80, SMAD4, RBM41, GAB1, ADD3, KIF27, PLCE1, ECM2, LRRC8D, BCLAF3, ALDH1L2,
CTD-2623N2.3, GNAQ, CCDC39, GTF2I, DBT, NPR3, KIF28P, TRIQK, ARHGAP32, AFTPH, IARS1, TMX4, SGMS2, RAB33B, DSTYK, BIVM, SLK, C5, MYLK4, ETAA1, FAM20B, CNTNAP2, ZBTB41, RCBTB1, JAK2,
VPS13B, BBS12, RNASEL, ZNF12, ANKIB1, LURAP1L, ZNF10, PLXDC2, KDM1B, ZNF704, ZBTB11, CTSO, GNPDA2, CREB1, PTPN4, OSBPL1A, OLFML2A, METTL14, ZNF655, PHF20L1, FRS2, TDRD3, MAP3K7, CFAP97, BMS1P3
